Organism: Homo sapiens
Source: miEAA, GO Annotations indirect mature

microRNAs (32):
- hsa-miR-6089
- hsa-miR-7106-5p
- hsa-miR-4796-3p
- hsa-miR-887-5p
- hsa-miR-6785-5p
- hsa-miR-6780a-5p
- hsa-miR-30c-2-3p
- hsa-miR-513b-5p
- hsa-miR-3681-5p
- hsa-miR-4728-5p
- hsa-miR-1273h-5p
- hsa-miR-6788-5p
- hsa-miR-6799-5p
- hsa-miR-125b-2-3p
- hsa-miR-383-3p
- hsa-miR-6513-5p
- hsa-miR-3689a-3p
- hsa-miR-3689b-3p
- hsa-miR-6883-5p
- hsa-miR-3122
- hsa-miR-450a-1-3p
- hsa-miR-6849-5p
- hsa-miR-3689c
- hsa-miR-3974
- hsa-miR-4457
- hsa-miR-3913-5p
- hsa-miR-30b-3p
- hsa-miR-149-3p
- hsa-miR-7977
- hsa-miR-624-3p
- hsa-miR-6779-5p
- hsa-miR-30c-1-3p

microRNA set: programmed cell death in response to reactive oxygen species (GO:0097468)
